Organism: Homo sapiens
Source: Alliance of Genome Resources disease annotations
Evidence codes: IAGP association of genotype and phenotype

Associated genes (1):
- ABCA1 (ATP binding cassette subfamily A member 1): implicated, IAGP PMID:10431236; IAGP

Disease: primary hypoalphalipoproteinemia 1
A hypolipoproteinemia that is characterized by low levels of high-density lipoprotein in the blood and that has material basis in heterozygous mutation in the ABC1 gene on chromosome 9q31, which is also the site of mutations causing Tangier disease.
Identifier: DOID:0080957
Synonyms: familial HDL deficiency; familial HDL lipoprotein deficiency disease; familial high density lipoprotein deficiency; familial high density lipoprotein deficiency disease; HDL deficiency, type 2; low serum HDL cholesterol
Parent terms: is a Hypoalphalipoproteinemias
